Gene list: SLR23
Species: Homo sapiens
Database: Harmonizome dataset CCLE Cell Line Gene Expression Profiles
Description: cell line derived from kidney (Cancer Cell Line Encyclopedia)
Set type: cell line
Association: gene-cell line associations by differential expression of gene across cell lines
Measurement: gene expression by microarray

High expression (411):
BABAM2, CYP2C8, PARD3, SHANK1, PWWP2B, ZSCAN1, IFNA1, PADI3, MAP3K10, MIDN, UBFD1, FIGN, TNFSF9, CD70, PHLDB1, RHBDF2, KIFC3, C5orf15, CDRT15L2, ASB10, CRYBA4, EFNA5, WNT2B, C2CD4B, LINC02716,
PLEKHN1, ADORA1, VCAM1, IGF2R, ADAMTS16, NYX, SLC22A1, CAMKK1, MMP9, CLEC4E, SLC38A12, SIRT7, NCOR2, TRIM56, MACF1, UXS1, CCDC137, VRTN, PCDHGA9, GOLGA6L2, NEDD4, LOC283335, IGFALS, SLC22A6, POFUT2,
CXXC5, ATAD3C, GJC2, CLCN1, NCR1, LOC91450, SLC5A8, CELA3B, LHX5, FTSJ3, CYP11B2, ARMC5, TTTY5, TPSD1, DPY19L1P1, HOXA3, DZIP1L, ANKS3, EPN1, ADAMTS10, FABP2, PICK1, MEPE, AIMP1, ITGB3,
KCNA10, BAZ1B, AOC4P, MAFG, HIP1R, EDN2, SLC17A1, HSPA12B, GJD4, AMIGO3, SVIL, RUSC2, TAOK2, RSPO1, UNKL, GALNT14, TRPM8, TBC1D21, CDKN2A-AS1, FLJ45513, VWA7, BPIFA3, TRARG1, APOL2, JADE1,
LIM2, SIPA1L3, CCNJL, ENDOV, NPLOC4, CYP2W1, LINC00163, SETD4, PLCB4, PRR29, C11orf42, GGTLC1, HDHD5-AS1, ANXA2P3, NPNT, HAP1, KCNG2, ANKRD33B, LOC100506470, CRCP, LPIN3, DUOXA2, WWTR1, SLC17A3, ADGB,
SLC38A10, TEKTL1, GZMM, KLHDC7A, LOC100505716, LINC00028, HARS1, DLEC1, NACC1, CIROZ, B4GALT2, GDF2, PITX3, PXDNL, SPEG, MMD2, ZRANB2-AS1, NOS2, ANKRD11, PTCRA, BICC1, KCNJ16, KIAA1614, ZC3H7B, PAX2,
PPME1, PI16, CCL21, PFKP, RAPGEF3, ARVCF, COL7A1, C20orf181, TINAG, PLA2G1B, POU5F1P4, ALPK2, C1QA, PDIA4, LOC284080, RRM2B, AMPD2, TIMD4, RHOT2, KLHL36, LOC100506813, OBP2B, KCNK16, MYL11, CYP11B1,
ACTG1, TRIP6, KCTD4, CYP2A7, LOC145694, PERM1, CPNE6, RIN1, LINC00851, MYH9, NAT9, DCAF12L1, INSYN2A, HGFAC, COL4A1, RBKS, TPSG1, LIMK1, MRGPRG-AS1, USP31, ACTR3C, LOC200772, BTN3A3, HMGXB3, GALR1,
SIRPA, ASPDH, LRRC45, HBM, SLC47A2, FLJ40288, ERLN, SHISA2, PRSS53, TNRC6A, DYRK1B, NDUFAF8, CIITA, PRLH, SMG5, SSC4D, LINC01963, HMOX2, SLC26A1, ZFHX4, TCAP, PCNX2, SDS, FLT4, CELF3,
GLS, HSF4, LEPROT, TM7SF3, CCDC120, ADAM17, MYRF, MRC2, PISD, FLNC, DES, RBM12B-AS1, AK4, MORN1, STAT6, CUEDC1, AVP, DUSP21, CLCF1, NFAM1, IL34, NSUN6, SQSTM1, FAM13B, PRRC2A,
LOC100507487, MPPED1, LOC389332, MACROD2, LRP8, NTRK3, LFNG, RHPN1, NTN1, MYL10, SPNS2, LOC100506571, TMEM151A, CRYZ, VWCE, APPBP2, COPG1, EPO, CLPS, LMAN2, IGFN1, GCGR, CNIH2, ZNF746, ASPG,
BFAR, ZNF608, RBBP8NL, TMPRSS6, HOGA1, BMP10, SH3BP2, PRODH2, ZNF462, JPT1, ENTREP2, MAPK15, USP40, CCL13, SPTBN4, TBC1D29P, CCDC93, LRRC75B, IGHV1-46, ABCB8, NPFFR1, EPCIP, CHRNA4, PNPO, YWHAG,
APOL1, LRRC3, GNB3, PIEZO1, SSTR4, SLC30A7, ANKRD2, MIR1-1HG, LOC255654, ZNF646, AGPAT4-IT1, VANGL2, AEN, POGLUT2, GRK1, TPI1, CPNE7, NPHS1, ZDHHC11, LHB, LYZL4, CCDC198, P4HA1, EVX1, MPG,
WNT8A, USF1, REST, GPR135, KLKB1, CABP5, HSPA12A, ADRA1B, MRPS23, UBE2O, LINC00311, RHBDD3, TLL2, ADGRG6, PARP10, CES1P1, PRX, ACIN1, LILRA3, FAM185A, TM4SF18, SLC49A3, RARRES2, ERAP1, EVC,
FAM99B, KLK9, HMGA1P4, B4GALT7, NLN, AP5Z1, PELO, PDGFC, GTF3C1, TAMALIN, MT4, SFXN5, CFAP107, NT5C, TSSK6, NODAL, EFHB, GALNT10, LOC339807, SEC31A, TMEM248, PSD, PRICKLE1, CIDEA, CACNA1F,
EDC4, KLHL25, PDGFB, ZBED10P, CLDN2, PPY2P, DRD4, AMH, PFDN1, APOA4, ZC3HC1, PLK5, CASZ1, TSPAN16, LOC100130987, KATNIP, MED7, RETREG2, CEP250, KCTD17, SSPOP, CDK7, KCNH3, TRPC2, AHDC1,
PRSS50, GAL3ST1, LRRC56, NPFF, PCDHB6, PFKFB3, SFTPC, BMS1, WDFY3, KCNIP3, MT1F

Low expression (362):
ZIC4, LOC100506725, SYCP3, ZNF2, GPR15, MAEL, STX5, TMCO5A, GID4, DMAC2L, ZNF34, CLIC2, ERICH6, AHI1-DT, MAGEE2, HINT3, CPB2, C15orf61, CPA3, HERC3, TTC39B, GNA15, ALDH6A1, IRF2BP1, ZNF615,
AAAS, TAAR3P, KRTAP4-12, DNAJC28, LINC00520, ZNF385A, KLRC4, LOC100506082, UBXN11, FLJ31104, ZNF154, APCDD1, FBXL14, GABRR1, MMP3, N4BP2L2-IT2, CAMKMT, TTLL11, CST5, FYTTD1, LINC00486, ENTPD5, FBXO4, BBLN, OR5AK4P,
LINC00324, NFKBID, GNA14, AURKC, SMCHD1, TYRP1, OTX2-AS1, RNF122, DIRC3, GYPB, LIN52, ALKBH6, FEM1B, SNAPC5, ADPRH, CGRRF1, ZBTB26, LOC100505920, ARRB2, ZNF230, SMAP2, MAMSTR, USP30, PRKG2, RNGTT,
TRMT2B, YIPF4, RAB3C, L2HGDH, KRTAP4-1, SYT6, PNPLA1, CAPN7, BAG4, NOP9, NELL1, VAMP2, OR8G1, AUNIP, TINF2, KCNK17, KLHL26, KRTAP4-9, ACADSB, SLC25A25, SH3GL2, BRAF, CCDC124, THTPA, CHD6,
PANK4, YWHAE, KRTAP4-4, ARGLU1-DT, STAG3, PMCH, FLJ32955, PRR9, ENTPD3, GKN2, SMIM12, CPLANE1, RASD1, MAP3K20-AS1, HESX1, RASA2, ARG2, LINC02915, TXNDC16, MRPL2, UBXN10, BEND2, STK38, SUPT16H, DISC1,
EYA1, LOC100379224, ZBTB34, TET1, KCTD16, LZIC, SPRING1, AGO1, SULT1B1, LRRC39, ZSCAN22, SAMD1, ARMC2, ZNF473, SLC35D4, OLFM4, ZBTB14, CD160, PCGF1, LOC442028, SOS2, SLC4A1AP, CR2, ASIC3, ZNF583,
RNF141, OR2F2, ATE1, FRG2C, USP9Y, HORMAD2, ENPP6, CALHM4, DTWD2, TRAPPC1, BANF1, TIPARP-AS1, UBIAD1, RAB5A, BTN1A1, INSM1, PPP1R3E, ZNF233, MAML2, ADGRG4, BTLA, BRMS1L, ANKRD34C, NAPA, ZNF554,
PHETA2, KRT6C, LOC100506351, NOP14-AS1, PTPN11, MED12L, DCAF15, PPP4R2, DCN, OR1J2, ALKBH2, PP2D1, PAH, AMPD1, MTM1, GLO1, ZNF436, PDIK1L, ZNF146, USP28, SNRNP35, C12orf42, DYNLT2, THSD7A, ZNF211,
RAB39A, CFL1, ETHE1, TEX2, SLC39A9, MAGOH, PDYN, COL10A1, CACNB4, PIP5K1B, SACM1L, ZNF628, ZNF225, NAA50, LOC284561, CNST, FOXA3, PPIP5K1, LRRC70, BRINP3, CEP76, ATXN3, TRAV39, ERCC6L2, ZMYM6,
DYM, KRT24, STK17B, EHF, LRFN3, PTH2R, CYP2B7P, ERI3, NKIRAS1, LOC100506713, FKBP2, TRAV9-2, TRIM23, SLC25A33, DNAJC27, ASS1, NAA11, HSPBAP1, PLCXD3, IL5RA, ACTR6, PEX1, ZIC3, KERA, ERAL1,
YBX2, RMND5A, SLC51A, ITPRIPL1, ZNF214, SCYL2, HACE1, WBP2NL, RETREG3, USP34, ESCO1, PLA2G10, UBR2, MISO1, ANKH, C1D, PEX14, FAM3B, OR5K1, KBTBD3, BAP1, ATG4B, FRAT1, VAPA, CAGE1,
ADGRG2, CSMD2, WHR1, ERBB4, POM121L9P, CD207, CDC42, APPL2, HERC1, BTBD2, B3GALT1, DCAF11, RNMT, FKBPL, C17orf100, STRN4, RAD21, RAD21-AS1, DENND1A, SLC24A3, DNAL1, NAA16, ZNF490, CLEC1A, CCR5,
SERPINB3, SDHAF1, DBP, ERP29, ZNF252P-AS1, MPZL2, PPM1A, GABRA2, TMEM185A, ZNF252P, ZNF510, TEX47, ARHGAP5-AS1, LRRC17, LRRN3, KLHDC2, TMEM170B, APOBEC4, KCNU1, NCOA1, ATP10B, EXOSC10, MMUT, NRG4, TRIR,
TMEM143, CIZ1, PPP2R5C, ARL2, ZNF416, GALNT15, AZI2, IPCEF1, CCDC163, AK9, LOC286177, C17orf67, LOC400620, VIPAS39, CENPI, TRAV16, SMIM8, YPEL1, PMP2, OR10A5, NXT2, ZNF438, CALB1, MPC1, SNAP29,
RALYL, WRAP73, IZUMO2, PRR15, PLEKHM3, SHKBP1, TECPR2, PPP2R1A, ALG10, LATS1, LCLAT1, COL1A2
